microRNA: gga-miR-1749-5p
Species: Gallus gallus
Database: miRDB v6.0
Method: targets predicted by MirTarget, scored from 50 to 100; a score above 80 is most likely real

Predicted targets, score 80 to 90 (20):
GORAB, SPATA6, RPS6KB1, UQCRB, RAB10L, RNPC3, SRP68, LOC107050459, ELAPOR2, VAMP7, RC3H1, KDELR2, ANKDD1B, FAN1, LOC431003, EPHA6, SORL1, PHYHIPL, STYK1, SLMAP

Predicted targets, score 90 to 100 (3):
LCORL, VAV3, GPR155

Transcript models since retired from RefSeq, score 80 or more (34):
- XM_015293019
- XM_015282610
- XM_015293026
- XM_015293037
- XM_015293027
- XM_015293023
- XM_015293034
- XM_015293028
- XM_015293032
- XM_015293022
- XM_015293020
- XM_015293030
- XM_015285719
- XM_015293018
- XM_015295787
- XM_015293035
- XM_015293033
- XM_015290541
- XM_015293036
- XM_015294293
- XM_004937342
- XM_015293025
- XM_015290535
- XM_015293038
- XM_004937341
- XM_015290537
- XM_015290540
- XM_015290539
- XM_015293039
- XM_015290536
- XM_015290538
- XM_015290532
- XM_015290534
- XM_015297961
